DRAP1 (DR1 associated protein 1)
Homo sapiens, ChEA3 tissue library, all tissues

Content: genes co-expressed with the factor in samples of this tissue

Co-expressed genes (300):
CFL1, FOSL1, CCDC85B, PPP1R14B, LMNA, PFN1, LGALS1, TNFRSF12A, CDC37, NIBAN2, TMED9, SDF4, RPS6KA4, MAF1, EIF5A, NT5E, AP2M1, ADRM1, RAB1B, TSPO, PRELID1, CLTB, ACTN4, AP1S1, SART1,
RBM42, CAPNS1, C11orf68, CENPB, GIPC1, WDR1, ARL6IP4, PKM, SZRD1, GNB2, RALY, TSPAN4, RAB5C, AKT1S1, CLTA, PLIN3, ACTN1, EMP3, IRAK1, PXN, MYDGF, CCDC124, RNH1, RHOC, DAPK3,
CD151, SLC52A2, LRRC59, PPP4C, SCYL1, AURKAIP1, ZYX, BAX, CLPTM1, UBE2S, FLII, SYDE1, PPP1CA, SEC61A1, YKT6, KLF16, ATAD3A, AP2S1, NELFB, PHLDA2, ITGA3, LMAN2, TPD52L2, SF3B4, PDLIM7,
FOXD1, OAZ1, HM13, DVL1, SCAF1, NACC1, ARPC1B, HMGA1, PKN1, CAPN2, UBTD1, NCLN, EIF3G, TRAPPC1, NUCB1, SLC16A3, RAB35, HPCAL1, EEF1D, PRKCSH, SURF4, CHPF2, PSMD2, CAVIN1, TFE3,
RANGAP1, CAPZB, FKBP1A, IGFBP6, EPHA2, PTGES2, MYO1C, DPP7, HSF1, MAP2K2, MRPL41, LY6E, TWF2, COPE, GNAI2, RRAS, NR1H2, LMNB2, LASP1, PTPA, BSG, STUB1, SHC1, GET3, SUMO3,
CYC1, PDAP1, SSNA1, CHMP1A, FAM50A, FLNA, UBE2M, CCND1, TUBB6, SLC39A13, S100A16, TMEM109, FPGS, MZT2B, CALR, CRTAP, CORO1B, PLOD3, GPAA1, ZNF787, SH3BP5L, TOMM40, PES1, MRPL12, MYOF,
SUPT5H, EVA1B, PNPLA6, SNAPC2, PFKP, FADD, RER1, PSMD8, MMP14, SLC4A2, GANAB, GUK1, TBC1D2, TPM4, HGS, DOK1, SQSTM1, RP11-343C2.11, EHD2, CAPN1, RIN1, LOXL2, U2AF2, SNRPB, MAPKAP1,
LMF2, ISOC2, GAS6, FAM174C, TAGLN2, DAP, JOSD2, PPP6R1, EIF4H, MYH9, PRMT1, RNF126, GALNT2, VEGFC, SHARPIN, TMEM158, ADISSP, RRS1, ERF, FLOT1, WNT5B, SLC10A3, CTDNEP1, RIC8A, GADD45GIP1,
PTBP1, TGFB1, RCN3, GRINA, RPUSD1, GAS2L1, ATP6V0C, MPG, SLC27A4, CLIC1, ELK1, RPL8, PPP1R18, NUDC, ADAM15, UBE2Z, ITGB1, MGAT1, PUF60, TAX1BP3, IFRD2, POLR2E, CAVIN3, EMD, SLC2A4RG,
RAVER1, ZNF865, MRPS34, SLC75A1, ANXA11, RPL28, COL13A1, SCAND1, S100A4, OGFR, FSCN1, DKK1, MRPL4, VIM, EIF6, LOXL1, TMEM250, DDA1, PLP2, KCNN4, TFPT, DCAF15, VCP, PSMD3, SEPTIN9,
MAP7D1, S100A6, SCARF2, MGAT4B, CPTP, STX10, RAB34, APH1A, RAB11FIP5, DDX54, SH3BGRL3, FKBP10, CD2BP2, NME2, PVR, ANXA6, SF3A2, XAB2, RAD23A, USP5, SHB, TRNP1, EIF4G1, COTL1, GPX1,
P4HB, H2AX, TSPAN17, SGTA, PLAU, MTCH1, VARS1, KEAP1, NHERF2, AIP, TRMT61A, AKT1, FBL, CYB5R3, MOGS, SENP3, CCDC71, MTA2, TNFRSF1A, TRAM2, MRPL28, HOMER3, TRAF7, POLR2L, VASN
